Set: restrictive
Species: Homo sapiens
Database: Harmonizome dataset GeneRIF Biological Term Annotations
Set type: biological term
Association: gene-biological term associations from literature-supported statements describing functions of genes
Measurement: association by literature curation

Genes (32):
SERPINE1, LARP7, NPPB, LMNA, MYL2, ZMPSTE24, CTNNB1, DNM2, SLC6A2, EHMT2, MYH7, TNNT2, LUM, BANF1, TTN, MYL3, COMT, ALX3, TNNC1, TP53, VIP, MYBPC3, FOXM1, MYPN, TPM1,
H2AX, IL1B, BST2, TNNI3, KIDINS220, DES, SAMHD1
